# cytoplasmic side of early endosome membrane

Organism: Xenopus tropicalis
Source: Gene Ontology annotations
Aspect: cellular component
Evidence codes: ISS sequence or structural similarity

The leaflet of the early endosome membrane that faces the cytoplasm, including any protein embedded in, attached to, or peripherally associated with it.

Genes annotated directly (1):
- litaf (lipopolysaccharide-induced TNF factor): located in, ISS

Identifier: GO:0098559
Synonyms: external leaflet of early endosome membrane; external side of early endosome membrane
Parent terms: is a cytoplasmic side of endosome membrane; part of early endosome membrane
